Organism: Homo sapiens
Source: Probes & Drugs

Targets (7):
- GRIN1 (glutamate ionotropic receptor NMDA type subunit 1): blocker; biochemical pActivity 6.25; drug target
- GRIN2A (glutamate ionotropic receptor NMDA type subunit 2A): blocker; biochemical pActivity 6.25; drug target
- GRIN2B (glutamate ionotropic receptor NMDA type subunit 2B): blocker; biochemical pActivity 6.25; drug target
- GRIN2C (glutamate ionotropic receptor NMDA type subunit 2C): blocker; biochemical pActivity 6.25; drug target
- GRIN2D (glutamate ionotropic receptor NMDA type subunit 2D): blocker; biochemical pActivity 6.25; drug target
- GRIN3A (glutamate ionotropic receptor NMDA type subunit 3A): blocker; biochemical pActivity 6.25; drug target
- GRIN3B (glutamate ionotropic receptor NMDA type subunit 3B): blocker; biochemical pActivity 6.25; drug target

Compound: LANICEMINE
